Set: PMC10103953-media-3.xlsx-down-gene
Species: Homo sapiens
Database: Enrichr library Rummagene signatures
Study: PMC10103953
Set type: gene sets mined from supplementary tables of open-access papers
Resource: https://rummagene.com/

Labelled down (544):
RIN2, ATP5MC1, ELOB, TMCO1, MAP2K2, LSM7, NDUFB11, H2AJ, SF3B6, ACTG1, RPL3, NDUFB2, MRPL57, CAVIN3, CD320, SAT1, TXNL4A, COX7A2P2, VWA1, RPS4X, PRDX3, PARK7, CLDN4, DSC2, NDUFC2,
PGK1, IQGAP1, TMSB10, LDHA, PGLS, PSMB5, LSM5, ACP1, KRT8, EDF1, PSMA7, SELENOT, SERPINB4, MPHOSPH6, SERINC2, TMBIM4, HMGA1, BSG, SF3B5, VAMP8, ATP6V1F, PGAM4, COTL1, RPL18A, CHCHD1,
MARCKSL1, PRDX6, SRP9, ATP5MGL, PRDX2, UBE2E3, CCT3, PTMS, TSFM, MYO1B, CAPN1, HSBP1L1, LGALS3, SSR4, TUBA1C, IRS1, ADAM9, RAB11FIP1, SRP14, UBE2L5, POLR2L, JUND, MMP7, BRK1, CFL1,
DRAP1, BRI3, TMEM14EP, ISG20, TIMM13, ATOX1, SUMO1, RBX1, ARL6IP4, SLC39A10, SNRPD3, PMP22, RBP1, ATP5MJ, KRT7, PDCD5, CLTB, ATP5F1C, JTB, ATP5ME, COX7C, PDCD6, FOXA1, POLR2K, TUBA1B,
TMA7, ARPC2, DYNLL1, MRPL3, LMNA, TPM1, RAB11A, COX8A, LTF, MRPL13, SRI, IFITM3, ATP5MC3, UQCRFS1P1, KRT18, SERPINB3, TNFRSF11B, SELENOM, COX5B, PSMC5, RHOC, LCN2, TXNDC17, KRT10, PDAP1,
LSM4, PRDX4, LSM3, EZR, GUK1, NDUFC2-KCTD14, ATP1B1, TMA7B, TRMT112, MYL6, RPL29, ZNHIT1, SFT2D1, ATP5IF1, MGST1, JUP, GCSH, DBI, TMEM179B, CAST, PSMB8, MGLL, EPCAM, BLVRB, GLRX3,
NAA11, TSPO, ATP5F1D, VASP, LAMB3, WDR1, PA2G4, UQCRB, PSMB3, METTL26, CRYBG1, FKBP1A, TFAP2A, MGST3, PHB1, ACTB, COX17, EIF6, SMIM14, METRN, GABRP, PFN1, S100A10, NDUFS6, MALL,
TMEM208, CSRP1, NUTF2, VPS29, JPT1, ERP29, HIGD1A, SH3BGRL3, ELF3, RPL36, NHP2, SNX3, PMEPA1, TMEM147, FSTL3, ADRM1, RPS19BP1, ANAPC11, ACTN1, KLK10, ARPC4, NDUFC1, MRPS15, PSMB2, CCND1,
TAPBP, YWHAH, STOML2, MUC1, COXFA4, GTF3C6, GNAS, DST, UBE2L3, RAB10, TYMP, AHNAK, AURKAIP1, CTSB, FKBP1C, CD46, DYNLRB1, ANXA11, NME3, RABAC1, UBE2M, RPL28, ECHS1, NUDC, CDH1,
AGTRAP, UQCRQ, FHL2, CAPZB, STUB1, ATP6V1G1, CENPX, CCT7, COX6B1, CST3, ARPC3, PSMA1, CLIC1, REEP5, CARHSP1, CD9, FIS1, ENO1, SERF2, NDUFB10, GOLM1, BCAP31, VDAC3, DYNC1H1, GATA3,
PPDPF, S100A4, SLPI, SYTL2, SSNA1, WFDC2, MLPH, EMC6, WDR83OS, MACF1, TMEM141, KCNMA1, TMEM14B, HNRNPDL, COPE, METTL5, RNF7, PPIA, FXYD3, HSBP1, PSMD13, CAPN2, UBL5, LYPD3, USP53,
FLNA, TMEM160, ITGA2, GPX4, TBCB, HMGN3, PDLIM5, RTRAF, SNRPD2, NEDD8, CD81, TBL1XR1, ANXA2P2, ANXA2, STEAP4, CYB5A, TGM2, OCIAD2, MYH9, SLX9, RPL22, TPM4, CCK, CCN1, TMBIM6,
CLDN7, CTSD, ITM2B, MZT2B, CAP1, CHMP2A, SPCS1, DUSP4, UQCR10, CA2, KRT15, PERP, S100A9, C1QBP, SUMO2, S100A16, SPINT2, DNAJC15, PSMB6, TMEM14DP, RER1, MT-ND6, NDUFV2, S100A6, ACTN4,
ASPH, TMOD3, PGAM1, TUBB, COX4I1, TIMM8B, PKM, TRAPPC1, MRPL14, DSTN, RAB32, RBM47, PRDX1, KRT19, TPI1, SKP1, RNF213, ERO1A, NDUFS5, WWC1, PSMA4, GNG5, PLOD2, LAMTOR4, HSPA8,
CALM2, RANBP1, ANXA3, VDAC1, NQO1, ITGB6, YWHAB, DSG2, COX6C, DHRS7, ANXA1, BZW1, MGAT4B, FAM174C, PTGR1, TALDO1, PSME2, PTP4A2, ARHGDIA, ATP5MK, LEPROT, VPS28, LYPLA1, HMGN1, PDIA6,
MRPL27, ATP5MF, GNG5B, UQCRFS1, TACSTD2, IFITM2, TUBA1A, H1-0, RAC1, MYL12A, ARPC1A, TMEM59, NDFIP1, RHOA, PPP1R14B, MAL2, TC2N, SELENOW, CDC42, MIF, SSBP1, SLC25A3, TMEM50A, VPS25, IDH2,
MRPL41, TUBB4B, HSPB1, HEBP2, SCGB3A1, LSM2, CUTA, SMS, VDAC2, AP2M1, MRPS34, SCAND1, LAMTOR1, STC2, OST4, ATP5PF, CD59, PRDX5, CD24, IER5L, PAFAH1B3, PLEC, CD47, CCT5, SDC4,
SFN, PSMD8, PSMB1, PRELID1, TBX3, UQCR11, SCCPDH, TUFM, BAMBI, ATP5MC2, ESD, MYL12B, GIPC1, PODXL, RNH1, MGP, SERPINB1, LAMTOR5, SNRPD1, NDUFAB1, ATP5F1E, YWHAQ, EEF1D, S100A14, ARL6IP5,
MRPL12, BCAP29, GADD45GIP1, EIF4EBP1, NDUFB9, DUSP23, AREG, MZT2A, MRPS21, TNFRSF12A, S100A11, TCIM, TMSB4X, PLIN3, RAB13, MT-ND4L, CALM1, CBX3, SLC39A6, EPPK1, FXYD5, NAA20, HINT1, LRRC75A, MYOF,
EIF3K, COX7A2, DCTPP1, SPINT1, CYBA, RPS26, PRR13, PTTG1IP, COX6A1, APRT, NDUFB7, NOP10, TM4SF1, DAD1, NIBAN2, ANTKMT, EIF3G, CBR4, UGDH, H1-10, CD151, PLPP2, TKT, NDUFB8, TRAPPC3,
MICOS13, CDCP1, ATP5MG, MRPL51, ATP5F1EP2, HRAS, ATP6V0E1, AZGP1, DSP, CRABP2, TNFSF10, COX5A, RPS26P11, CIAO2B, PRSS23, MRPL20, RPS27L, MDH2, AP2S1, DYNLT1, ABRACL, SQOR, TMEM14C, EBPL, NME1,
SYPL1, NDUFS8, SEM1, CIB1, ATP6V0B, TSPAN15, NOL7, GTF2H5, RARRES1, GSTP1, TUBA4A, S100A13, PPA1, CTTN, GAPDH, KDELR1, PSMB7, PEBP1, RPL14
